Organism: Homo sapiens
Source: miEAA, NPInter mature

microRNAs (7):
- hsa-miR-495-3p
- hsa-miR-590-3p
- hsa-miR-5688
- hsa-miR-186-3p
- hsa-miR-296-3p
- hsa-miR-133b
- hsa-miR-182-3p

microRNA set: TTC37
